Organism: Caenorhabditis elegans
Source: WormBase anatomy annotations

Genes expressed here (2):
- egl-17 (uncharacterized protein): WBPaper00003579
- lin-29 (C2H2-type domain-containing protein;Zinc finger transcription factor lin-29): WBPaper00003403

Structure: proct
Male proctodeum, union of intestine and vas deferens, contains copulatory spicules
Identifier: WBbt:0004812
Parent terms: is a proctodeal cell
